# PE(22:5(7Z,10Z,13Z,16Z,19Z)/22:4(7Z,10Z,13Z,16Z))

Organism: Homo sapiens
Source: Harmonizome dataset HMDB Metabolites of Enzymes
Set type: metabolite
Association: protein-metabolite associations by manual literature curation
Measurement: association by literature curation

Genes (42):
- PEBP1 (phosphatidylethanolamine binding protein 1)
- PLA2G2E (phospholipase A2 group IIE)
- PLD4 (phospholipase D family member 4)
- NAPEPLD (N-acyl phosphatidylethanolamine phospholipase D)
- ATP8B2 (ATPase phospholipid transporting 8B2)
- PLD3 (phospholipase D family member 3)
- ATP11B (ATPase phospholipid transporting 11B (putative))
- ATP11C (ATPase phospholipid transporting 11C (ATP11C blood group))
- PLSCR4 (phospholipid scramblase 4)
- ATP8B4 (ATPase phospholipid transporting 8B4 (putative))
- PLA2G5 (phospholipase A2 group V)
- CEPT1 (choline/ethanolamine phosphotransferase 1)
- ATP8B1 (ATPase phospholipid transporting 8B1)
- PEBP4 (phosphatidylethanolamine binding protein 4)
- PLA2G2D (phospholipase A2 group IID)
- ATP10D (ATPase phospholipid transporting 10D (putative))
- PLA2G10 (phospholipase A2 group X)
- PLSCR3 (phospholipid scramblase 3)
- PLA2G4B (phospholipase A2 group IVB)
- ATP8A1 (ATPase phospholipid transporting 8A1)
- ATP10A (ATPase phospholipid transporting 10A (putative))
- ABHD4 (abhydrolase domain containing 4, N-acyl phospholipase B)
- PLD1 (phospholipase D1)
- PISD (phosphatidylserine decarboxylase)
- SELENOI (selenoprotein I)
- ATP8A2 (ATPase phospholipid transporting 8A2)
- PLTP (phospholipid transfer protein)
- PLA2G3 (phospholipase A2 group III)
- PLA2G2F (phospholipase A2 group IIF)
- PLA2G6 (phospholipase A2 group VI)
- PLD2 (phospholipase D2)
- PEMT (phosphatidylethanolamine N-methyltransferase)
- ATP11A (ATPase phospholipid transporting 11A)
- ATP10B (ATPase phospholipid transporting 10B (putative))
- ATP8B3 (ATPase phospholipid transporting 8B3)
- PLSCR2 (phospholipid scramblase 2)
- PLA2G1B (phospholipase A2 group IB)
- ATP9A (ATPase phospholipid transporting 9A)
- PLSCR5 (phospholipid scramblase family member 5)
- PLA2G12B (phospholipase A2 group XIIB)
- PLA2G4A (phospholipase A2 group IVA)
- PLSCR1 (phospholipid scramblase 1)

Link: http://www.hmdb.ca/metabolites/HMDB09669
